# de novo centriole assembly

Organism: Bos taurus
Source: Gene Ontology annotations
Aspect: biological process
Evidence codes: IEA electronic annotation

Centriole assembly in which a centriole arises de novo, rather than by replication from an existing centriole. This process may occur via different mechanisms. Examples include the deuterosome pathway in multicilated epithelial animal cells and formation of centrioles during parthenogenesis in some insects.

Genes annotated directly (1):
- CDC20B (cell division cycle 20B): involved in, IEA

Further genes annotated to more specific terms (3):
PLK4 DEUP1 CEP63

Identifier: GO:0097742
Parent terms: is a centriole assembly
Child terms with annotated genes: de novo centriole assembly involved in multi-ciliated epithelial cell differentiation (3)
